# syncytium formation by mitosis without cytokinesis

Organism: Caenorhabditis elegans
Source: Gene Ontology annotations
Aspect: biological process
Evidence codes: IMP mutant phenotype

The formation of a syncytium, a mass of cytoplasm containing several nuclei enclosed within a single plasma membrane, by one or more rounds of nuclear division without cytokinesis.

Genes annotated directly (1):
- ani-2 (Anillin-like protein 2): involved in, IMP PMID:24982432; IMP PMID:29074566

Identifier: GO:0000769
Parent terms: is a cell cycle comprising mitosis without cytokinesis
